Organism: Homo sapiens
Source: Harmonizome
gene-disease co-occurrence scores from text-mining biomedical abstracts

infundibulocystic basal cell carcinoma: PTGER4, KRT14
  Xref MGI. (Human Disease Ontology, DOID_4279)
anterolateral myocardial infarction: PLIN1, TNNT2
renal pelvis adenocarcinoma: AFP
  A renal pelvis carcinoma that derives_from epithelial cells of glandular origin. (Human Disease Ontology, DOID_4918)
ciliary body cancer: TYR
acute frontal sinusitis: CYP2B6
  A frontal sinusitis which lasts for less than 4 weeks. (Human Disease Ontology, DOID_14225)
breast duct papilloma: PTEN, AR, PGR
penis squamous cell carcinoma: OR10R2, TP53
  A penis carcinoma that has_material_basis_in squamous cells. (Human Disease Ontology, DOID_5518)
gallbladder squamous cell carcinoma: FGF4, CD86, SMUG1, ERBB2
glycogen storage disease xv: GYG1
congenital bile acid synthesis defect: CYP7A1
chronic interstitial cystitis: RNASE3, CD79A
large intestine lipoma: MSRB3, NFIB, TGM1, HMGA2, APOLD1, SLC17A5
ovarian solid teratoma: FANCD2, AFP, CD34, ALPG, ALPP, ALPL
uterine corpus sarcoma: SMUG1
  An uterine corpus cancer that is located_in the muscles of the uterus or located_in other tissues that support the uterus. (Human Disease Ontology, DOID_5165)
middle lobe syndrome: FLNC, PER2, VEGFA, EGFR
  A lung disease that is defined as a recurrent or chronic collapse of the right middle lobe, right upper lobe or lingula of the lung. It is caused by endobronchial tumour, granulomatous infections, lymphadenopathy, foreign bodies, endobronchial silicotic nodules, inspissated mucus associated with cystic fibrosis or inflammation as a result of an infection. (Human Disease Ontology, DOID_2810)
external ear cancer: HPD
nasal cavity neoplasm: AVP, CD34, MMP2, MMP9
glottis squamous cell carcinoma: HPD, MMP8
childhood malignant schwannoma: BIRC5
malignant choroid melanoma: CP, ACP3
benign essential hypertension: REN, CPSF4, ALB, AVP
spinal cord melanoma: MRI1, IFNB1
ovarian endometrioid stromal sarcoma: HSD17B6
testicular spermatocytic seminoma: DNMT3L, DNMT3A, DNMT3B
congenital disorder of glycosylation type i: PMM2, TF, SERPINA1, CP, HP, HPR
  A congenital disorder of glycosylation involve disrupted synthesis of the lipid-linked oligosaccharide precursor. (Human Disease Ontology, DOID_0050570)
fallopian tube squamous cell carcinoma: CDKN2A, WT1
breast neuroendocrine neoplasm: SYP, CHGA
ciliary body disease: TYR
conjunctival intraepithelial neoplasm: IFNA2, CDKN2A, TP53
villous adenocarcinoma: ITGB5, ITGA3, MMP2, MMP9, FN1, VEGFA
  An adenocarcinoma that derives_from epithelial cells originating in glandular tissue, with villous architecture. (Human Disease Ontology, DOID_4917)

Collection: DISEASES Text-mining Gene-Disease Association Evidence Scores
